USF1 (Homo sapiens): relations recorded in MSigDB transcription factor motif sets

USF1 has its expression controlled by ELK1; FOXO4; GABPA; GABPB1; GABPB2; GTF3A; IRF1; IRF2; IRF8; LEF1; MAZ; MEIS1; MYOD1; REPIN1; RFX1; SP1; SRY; STAT1; STAT2; TFAP4; TFDP1; UBP1; VDR; YY1.